Organism: Homo sapiens
Source: DisGeNET, all sources
Class: Disease or Syndrome

Score 0.1 to 0.3 (36):
FOXE3, RAX, BMP4, HCCS, NDP, CENPF, COX7B, DHCR7, FGFR1, HMX1, LETM1, SOX2, TBX1, NSD2, NELFA, PXDN, FIG4, RPGRIP1L, B9D1, SLC25A24, WDPCP, TMEM216, NDUFB11, MKS1, CEP55,
VAC14, TENM3, RPGRIP1, CC2D2A, TMEM231, CSPP1, TCTN2, CEP290, B9D2, TMEM107, TMEM67

Score below 0.1, mostly text-mined (6):
GJA8, RAD21, ARSD, EFNA5, OTX2, SCARF2

Disease: Sclerocornea
UMLS: C1853235
